positive regulation of microglial cell activation (GO:1903980)
Homo sapiens, miEAA, GO Annotations mature

microRNAs (2):
hsa-miR-128-3p, hsa-miR-142-3p
